genetic disease
Drosophila melanogaster, Alliance of Genome Resources disease annotations

A disease that has material basis in genetic variations in the human genome.

Identifier: DOID:630
Synonyms: genetic diseases; Genetic Disorder; genetic disorders; Hereditary Disease; Hereditary Diseases; HEREDITARY DISORDER
Parent terms: is a Congenital, Hereditary, and Neonatal Diseases and Abnormalities
Child terms with annotated genes: monogenic disease (2892); hereditary lymphedema (9); progressive familial intrahepatic cholestasis (14); chromosomal disease (199); adrenocorticotropic hormone deficiency (1); familial hypertrophic cardiomyopathy (22); polygenic disease (59); Cenani-Lenz syndactyly syndrome (1); advanced sleep phase syndrome 3 (1); frontotemporal dementia and/or amyotrophic lateral sclerosis 3 (1); frontotemporal dementia and/or amyotrophic lateral sclerosis 4 (1); atrial heart septal defect 3 (1); atrial heart septal defect 4 (2); cataract 27 (1); brachydactyly type B1 (1); brachydactyly type A1D (1); thalassemia (16); primary hypertrophic osteoarthropathy (9); Marfan syndrome (11); Kallmann syndrome (4); inherited metabolic disorder (1833); Nervous System Heredodegenerative Disorders (657); Hereditary Eye Diseases (320); Familial Hemophagocytic Lymphohistiocytoses (2); Laminopathies (21); Hereditary Neoplastic Syndromes (131); Genetic Skin Diseases (368); Dwarfism (100); Congenital Pain Insensitivity (2)
Further genes annotated only to more specific terms: 3710
Evidence codes: IEA electronic annotation

Associated genes (1):
- Cog7 (Component of oligomeric golgi complex 7): implicated via orthology, IEA based on COG7 (Hsa)
